Organism: Drosophila melanogaster
Source: FlyEnrichr library GO Biological Process 2018
Set type: genes annotated to a Gene Ontology biological process

Genes (13):
Syx8 Syx16 CG31495 Syx6 Syx5 Syx4 Syx13 p115 Syx17 Syx7 Nsf2 comt Syx1A

Gene set: vesicle docking (GO:0048278)
